Organism: Mus musculus (genes given as human orthologs)
Source: Harmonizome
observed phenotypes of transgenic mice collected from mouse phenotyping studies

abnormal lacrimal bone morphology: DLX5
  any structural anomaly of the irregularly thin plate that forms part of the medial wall of the orbit behind the frontal process of the maxilla (Mammalian Phenotype Ontology, MP_0005271)
small tectum: DYRK1A, LMX1B
  reduced size of the rostral part of the midbrain roof (Mammalian Phenotype Ontology, MP_0006105)
abnormal cholangiocyte primary cilium morphology: PKD2, PKHD1
  any structural anomaly of the primary cilia found on the epithelial cells of the bile duct and extending from their apical membrane into the ductal lumen (Mammalian Phenotype Ontology, MP_0012238)
ventricular fibrillation: RYR2, SCN1A, TGM2
  Uncontrolled contractions of muscles fibers in the left ventricle not producing contraction of the left ventricle. Ventricular fibrillation usually begins with a ventricular premature contraction and a short run of rapid ventricular tachycardia degenerating into uncoordinating ventricular fibrillations. (Human Phenotype Ontology, HP_0001663)
decreased skin turgor: ENPP1, GBA1, KCNJ1, KIFAP3, SLC12A1
  reduced ability of the skin to resist deformation; influential factors include dehydration and age (Mammalian Phenotype Ontology, MP_0003653)
abnormal t cell clonal deletion: CD40LG, FAS, FYN, IL2RB, IL6ST, ZAP70
  a defect in the process of removal of immature T lymphocytes that interact with self antigens during maturation (Mammalian Phenotype Ontology, MP_0005002)
myometrium hypoplasia: CSF1, FSHR
  underdevelopment or reduced size, usually due to a reduced number of cells, of the smooth muscle coat of the uterus, which forms the main mass of the organ and surrounds and supports the endometrium (Mammalian Phenotype Ontology, MP_0009090)
abnormal pulmonary vascular resistance: BMPR2, NOS3, PLA2G4A, PTGER4
  deviation from the normal force opposing blood flow in the lung blood vessels (Mammalian Phenotype Ontology, MP_0003033)
ureteropelvic junction stenosis: AGTR2, ID2
  a constriction or narrowing of the junction between the ureter and the renal pelvis (Mammalian Phenotype Ontology, MP_0011490)
abnormal red blood cell deformability: KCNN4, PRKAG1, SPTA1
  a measure (DImax) related to cell surface area, of the changeability of the membrane of circulating oxygen transporting cells as a function of physiologically relevant osmolality at a constant applied shear stress (Mammalian Phenotype Ontology, MP_0009568)
optic nerve swelling: FOXF2
abnormal parasympathetic postganglionic fiber morphology: GFRA2, NRTN, RET
  any structural anomaly of any or all of the cholinergic axonal fibers projecting from a parasympathetic ganglion to an effector organ (Mammalian Phenotype Ontology, MP_0008313)
increased circulating antidiuretic hormone level: AGT, NOS2, VAV2, VAV3
  greater than the normal concentration of the peptide hormone in the blood that is normally released by the neurohypophysis to control water metabolism and balance by regulating water loss; it also contracts smooth muscle (Mammalian Phenotype Ontology, MP_0005610)
abnormal lens epithelium apoptosis: ATF4, CDKN1C, CRYAA
  anomaly in the number of lens epithelial cells undergoing programmed cell death (Mammalian Phenotype Ontology, MP_0008793)
absent prostate gland: AR, CYP11A1, FGF10, KISS1R, TP63
  missing gland in males that secretes part of the seminiferous fluid (Mammalian Phenotype Ontology, MP_0001159)
abnormal aortic weight: ATP7A
  anomaly in the average weight of the aorta (Mammalian Phenotype Ontology, MP_0002845)
increased trichoepithelioma incidence: TNK1
  greater than the expected number of benign hair follicle tumors that lack mature hair follicles, derived from basal cells of the hair follicles enclosing small keratin cysts, occurring in a specific population in a given time period (Mammalian Phenotype Ontology, MP_0002732)
increased liver regeneration: JAK1
  greater than the normal ability of liver to regenerate healthy tissue following partial hepatectomy (Mammalian Phenotype Ontology, MP_0005516)
absent carpal bone: HOXD13, TBX3, TP63
  Congenital absence of a carpal bone. (Human Phenotype Ontology, HP_0004231)
abnormal bergmann glial cell differentiation: GPR37L1
  abnormal formation of the astrocyte-type glia cells associated with Purkinje cells in the cerebellum (Mammalian Phenotype Ontology, MP_0010388)
metacarpal bone hypoplasia: SALL1
  underdevelopment or reduced size, usually due to a reduced number of cells, of the five bones of the forepaws/hands that articulate proximally with the carpal bones and distally with the phalanges (Mammalian Phenotype Ontology, MP_0004637)
abnormal atrium endocardium morphology: SCN8A
  any structural anomaly of the thin serous membrane, primarily composed of endothelial tissue, that lines the interior of the atria (Mammalian Phenotype Ontology, MP_0010492)
abnormal ascending aorta and coronary artery attachment: HSPG2, LTBP1, PLXND1
  any anomaly of the connection site of any or all of the coronary arteries to the ascending aorta (Mammalian Phenotype Ontology, MP_0010472)
abnormal aorta bulb morphology: FBN1, GATA5, LOX, TGFB2, TGFBR1, TGFBR2
  any structural anomaly of the portion of the left ventricular outflow tract delineated by the sinotubular ridge superiorly and the bases of the valve leaflets inferiorly; it comprises the aortic sinuses, the aortic valve leaflets, the commissures, and the interleaflet triangles (Mammalian Phenotype Ontology, MP_0011572)
umbilical artery stenosis: ADM, HOXA13
  abnormal constriction or narrowing of one or both umbilical arteries that carry deoxygenated, nutrient-depleted blood from the fetus to the placenta (Mammalian Phenotype Ontology, MP_0012302)
abnormal rhombomere 5 morphology: EGR2, GBX2, LDB1, LMX1A, MAFB, ZIC2
  any structural anomaly of the fifth transiently divided segment of the developing rhombencephalon; rhombomeres are lineage restricted, express different genes from one another, and adopt different developmental fates; rhombomeres are numbered in caudal to rostral order (Mammalian Phenotype Ontology, MP_0012800)
increased uterine nk cell number: ADM, COMT, IFNG, IFNGR1, ITGB7, LIF
  increased cell number of a natural killer cell subset that is found in the decidual of the uterus, is CD56-high, Galectin-1-positive and CD16-negative, and is the most abundant immune cell type in the decidual during the first trimester of pregnancy (Mammalian Phenotype Ontology, MP_0009394)
absent caveolae: CAV1, CAV3, CAVIN1
  absence of the small pockets, vesicles, caves, or recesses communicating with the outside of a cell and extending inward, indenting the cytoplasm and the cell membrane (Mammalian Phenotype Ontology, MP_0004150)
small pubis: ALX4, BMPER, PITX1, RUNX2, SOX9
  reduced size of the forward portion of either of the hipbones, at the juncture forming the front arch of the pelvis (Mammalian Phenotype Ontology, MP_0004692)
dilated pulmonary trunk: PAX3
  the luminal space of the pulmonary trunk is increased in volume or area, usually with an increase of contained fluid (Mammalian Phenotype Ontology, MP_0010649)

Collection: MPO Gene-Phenotype Associations
